Transcription factor: KLF5 (KLF transcription factor 5)
Species: Homo sapiens
Database: ChEA3, Enrichr query co-occurrence library
Content: the 300 genes that most often appear with the factor in gene lists submitted for enrichment analysis

Co-occurring genes (299):
KLF4 EGR1 BHLHE40 FOS AURKB JUN NCOA3 HOOK2 CDKN1A MYC SGK1 ATF3 LGALS3 CCN2 DUSP12 IER3 DUSP6 PHLDA1 ATP1B1 JUNB KLF6 ANXA1 THBS1 GATD3 DSP
ANXA3 DUSP5 NDRG1 SDC4 CCN1 ID1 PTGS2 CD44 DDR2 SOX9 TINAGL1 CNTN1 PRNP IGFBP3 DLEC1 GADD45A GPRC5A EPHA2 SERPINB8 LRIG1 EMP1 KRT18 FZR1 GDF15 CD9
ETS2 HSPB1 FN1 PXDN KRT19 PLK2 RGS2 FOSL2 ID2 ERRFI1 EPAS1 CCND1 BCL6 GADD45B PERP ELF3 SERPINE1 CEBPB EFNB2 DDIT4 IRS2 JAG1 HOOK1 SLC2A1 NR4A2
ANXA2 RND3 MT2A REXO2 HBEGF BTG2 VEGFA S100A10 TNFAIP3 MAFF ZFP36 CXXC1 CEBPD TXNIP CITED2 LAMC2 AHR NFKBIA BTG1 CLDN1 SLC7A11 CSTB DUSP4 EDN1 CHEK2
MLF2 NR4A1 CAV1 KRT8 MET ADM RUNX1 LMNA ID3 ITGA6 EGFR JUP PLAUR PMAIP1 CLU F2RL1 TNFRSF12A CD55 SLC7A5 GJA1 AHNAK SLC38A1 FOSL1 ICAM1 LAMB3
TGFBI KLF9 RHOB ARID5B PTP4A3 TRIB1 ZFP36L1 SLPI EZR SPRY2 SOCS3 VSIG2 TOP2A EGR2 TM4SF1 NFIL3 S100A6 PPP1R15A CYP1B1 PMEPA1 SEMA3C TGM2 TGIF1 FHL2 CXCL10
SDC1 CELSR1 SOX4 LMO7 ALCAM LONP1 NFKBIZ SERPINE2 HMOX1 RRM2 EPCAM FLNB VIM TIMP3 ETS1 CA2 AKAP12 SLC2A3 ENC1 TNC FOSB BIRC3 INHBA POLR1G PRKCSH
NUPR1 CRIM1 SMAD7 PTPRF IRF1 ITM2C KLF10 TNFRSF21 MYOF MRTFA PRSS23 AREG SMAD3 CCL2 COL1A1 MKI67 TIMP1 PDLIM1 KRT7 PRDM1 HIF1A ADAMTS1 SPINT2 PPARG PLPPR3
AQP3 IER2 IFITM3 NEDD9 TNFAIP2 GPX3 KLF2 CDC42EP3 PDPK1 ASS1 SLC25A21 TBX3 EGLN3 COL4A1 TPM1 NEDD4L LCN2 EHF ALDH1A1 PDGFA CDK1 NT5E SOCS2 PLAU PSAT1
TUBA4A TACSTD2 GPNMB STAT1 NFIB PPL CCND2 MME ACTN1 PIK3R1 TUFT1 LIF BMP2 CCNA2 HSPB8 PCDHB16 VCAN EGR3 DKK1 TOB1 ACTA2 S100A11 CLDN4 UPP1 MAFB
C3 TIPARP LGALS1 ALDH1A3 MYB SPARC LOX MCL1 SULF2 TRAF3 CSRP1 CXADR FOXO1 ITGA2 NR3C1 TAGLN FST TSC22D1 NIBAN1 SPINT1 ABCA1 TGFB2 APOE BIRC5 FOXQ1
ITGB8 DUSP10 BMP4 SMIM29 GSN IGFBP5 ARL4C ANKRD1 UBE2C CDKN2B JUND HRNR FOXC1 EFNA1 GEM FGFR1 LDLR LOXL2 ERBB3 MGLL ASNS MPZL2 TCF7L2 STAT3
